Set: antipsychotic
Species: Homo sapiens
Database: Harmonizome dataset GeneRIF Biological Term Annotations
Set type: biological term
Association: gene-biological term associations from literature-supported statements describing functions of genes
Measurement: association by literature curation

Genes (56):
CCK SLC6A4 CNR1 DISC1 NRXN1 ABCB1 TJP1 APOA5 LEPR ADORA2A MTHFR HTR1A FTO HTR2A COMT HTR2C CYP2D6 LEP S100B NEFM GRM3 CCKAR RGS2 NPPB DRD5
EN1 DRD2 HRH1 PPA2 DRD1 NRG1 SLC1A1 HSPG2 GHRL MIR181B1 TAAR6 IL2 AKT1 ADIPOQ DRD4 GNB3 SLC6A2 CCKBR MTTP BDNF PRL PDE4D HRH3 APOE DRD3
RGS4 NPSR1 HTR3A PLA2G6 KCNC1 KCNC2
